# autosomal dominant nocturnal frontal lobe epilepsy 3

Organism: Rattus norvegicus
Source: Rat Genome Database disease ontology annotations
Evidence codes: ISO sequence orthology; ISS sequence or structural similarity

An autosomal dominant nocturnal frontal lobe epilepsy that has material basis in heterozygous mutation in the CHRNB2 gene on chromosome 1q21.

Genes annotated directly (1):
- Chrnb2 (cholinergic receptor nicotinic beta 2 subunit): ISO from CTD; ISO from OMIM; ISO from ClinVar PMID:11062464; 1 more

Identifier: DOID:0060684
Synonyms: ENFL3; EPILEPSY, NOCTURNAL FRONTAL LOBE, TYPE 3; nocturnal frontal lobe epilepsy 3
Parent terms: is a autosomal dominant nocturnal frontal lobe epilepsy
